Organism: Rattus norvegicus
Source: Rat Genome Database disease ontology annotations
Evidence codes: ISO sequence orthology

Genes annotated directly (1):
- Cav3 (caveolin 3): ISO from CTD PMID:11431690

Disease: rippling muscle disease 1
A muscle tissue disease characterized by electrically silent contractions of the skeletal muscles in response to mechanical stimuli. It has material basis in mutation in the gene localized to 1q41 at the distal end of the long arm of chromosome 1, has symptom characteristic lateral rolling movement of muscle, has symptom muscle cramps, has symptom muscle pain, has symptom muscle stiffness during or following exercise.
Identifier: DOID:0070308
Synonyms: RMD1
Parent terms: is a muscle tissue disease
